GO term: gibberellin catabolic process
Species: Arabidopsis thaliana
Database: Gene Ontology annotations
Description: The chemical reactions and pathways resulting in the breakdown of gibberellin. Gibberellins are a class of highly modified terpenes that function as plant growth regulators.
Identifier: GO:0045487
Synonyms: gibberellin catabolism
Parent terms: is a gibberellin metabolic process; is a diterpenoid catabolic process; is a carboxylic acid catabolic process
Aspect: biological process
Evidence codes: IBA biological aspect of ancestor; IDA direct assay; IEA electronic annotation; IMP mutant phenotype; TAS traceable author statement

Genes annotated directly (11):
- AT5G58660 (2-oxoglutarate (2OG) and Fe(II)-dependent oxygenase superfamily protein): acts upstream of or within, IMP PMID:32661062
- AT1G22190 (Integrase-type DNA-binding superfamily protein): acts upstream of or within, IMP PMID:35351902
- GA2OX2 (gibberellin 2-oxidase): acts upstream of or within, IDA PMID:10200325 | involved in, IBA; IEA
- GA2OX4 (gibberellin 2-oxidase 4): acts upstream of or within, IDA PMID:16139211 | involved in, IBA; IEA
- GA2OX6 (gibberellin 2-oxidase 6): acts upstream of or within, IDA PMID:18805991 | involved in, IBA
- AGL15 (AGAMOUS-like 15): acts upstream of or within, TAS PMID:19767455
- AT1G36060 (Integrase-type DNA-binding superfamily protein): acts upstream of or within, IMP PMID:35351902
- bHLH093 (beta HLH protein 93): acts upstream of or within, IMP PMID:26758694
- ATGA2OX3 (gibberellin 2-oxidase 3): acts upstream of or within, IDA PMID:10200325 | involved in, IBA; IEA
- ATGA2OX1 (gibberellin 2-beta-dioxygenase): acts upstream of or within, IDA PMID:10200325 | involved in, IBA; IEA
- GA2OX8 (gibberellin 2-oxidase 8): involved in, IEA
